# exonuclease activity (GO:0004527)

Organism: Caenorhabditis elegans
Source: WormEnrichr library GO Molecular Function AutoRIF
Set type: genes linked to the term through PubMed papers that mention both

Genes (22):
sdn-1, xrn-2, dom-3, rde-1, crn-4, cps-6, xrn-1, crn-5, mut-7, crn-1, gld-2, exo-3, F15E6.3, ccf-1, ape-1, rde-4, apn-1, gld-1, paxt-1, rde-2, wrn-1, dcs-1
